GO term: positive regulation of iron export across plasma membrane
Species: Bos taurus
Database: Gene Ontology annotations
Description: Any process that activates or increases the frequency, rate or extent of export of iron ions from inside of a cell, across the plasma membrane and into the extracellular region.
Identifier: GO:1904040
Parent terms: is a positive regulation of iron ion transmembrane transport; is a regulation of iron export across plasma membrane
Regulates: positively regulates iron ion export across plasma membrane
Aspect: biological process
Evidence codes: IEA electronic annotation

Genes annotated directly (1):
- HEPH (hephaestin): involved in, IEA
